microtubule stabilizing activity
Rattus norvegicus, Gene Ontology annotations

A protein-containing complex stabilizing activity that prevents dissociation of microtubules.

Identifier: GO:0140778
Parent terms: is a protein-containing complex stabilizing activity
Aspect: molecular function
Evidence codes: IBA biological aspect of ancestor; IEA electronic annotation; ISO sequence orthology

Genes annotated directly (5):
- Map7d2 (MAP7 domain containing 2): enables, IEA; ISO
- Mapt (microtubule-associated protein tau): enables, IBA
- Lima1 (LIM domain and actin binding 1): enables, ISO
- Map4 (microtubule-associated protein 4): enables, IBA; ISO
- Map2 (microtubule-associated protein 2): enables, IBA
